Compound: ursodeoxycholic acid
Species: Homo sapiens
Database: Probes & Drugs

Targets (11):
- ABCB11 (ATP binding cassette subfamily B member 11): biochemical pActivity 4.02
- AKR1C2 (aldo-keto reductase family 1 member C2): inhibitor
- BLVRA (biliverdin reductase A): activator
- CISD1 (CDGSH iron sulfur domain 1): biochemical pActivity 5.26
- ENPP2 (ectonucleotide pyrophosphatase/phosphodiesterase 2): biochemical pActivity 5.29
- GPBAR1 (G protein-coupled bile acid receptor 1): cellular pActivity 5.03
- M1AAP: biochemical pActivity 5.58
- NR1H4 (nuclear receptor subfamily 1 group H member 4): agonist, partial agonist; drug target
- SLC10A1 (solute carrier family 10 member 1): inhibitor; biochemical pActivity 5.44; cellular pActivity 5.44
- SLC10A2 (solute carrier family 10 member 2): cellular pActivity 4.12
- SLC23A2 (solute carrier family 23 member 2): activator
